Organism: Pseudomonas aeruginosa PAO1
Source: iModulonDB, dataset precise364
Method: independent component analysis of an RNA expression compendium
Expression variance explained: 3.47%

Member genes:
- PA0007: hypothetical protein [Energy production and conversion]
- PA0050: hypothetical protein
- coxB (PA0105): cytochrome C oxidase subunit II [Energy production and conversion]
- coxA (PA0106): cytochrome C oxidase subunit I [Energy production and conversion]
- PA0107: cytochrome C oxidase assembly protein [Post-translational modification, protein turnover,and chaperones]
- coIII (PA0108): cytochrome C oxidase subunit III [Energy production and conversion]
- PA0109: hypothetical protein [Function unknown]
- PA0110: hypothetical protein [Function unknown]
- PA0173: chemotaxis response regulator protein-glutamate methylesterase [Cell motility]
- PA0174: hypothetical protein [Cell motility]
- PA0175: chemotaxis protein methyltransferase [Cell motility]
- aer2 (PA0176): aerotaxis transducer Aer2 [Cell motility]
- PA0177: purine-binding chemotaxis protein [Cell motility]
- PA0178: two-component sensor [Cell motility]
- PA0179: two-component response regulator [Transcription]
- PA0256: hypothetical protein
- PA0451: hypothetical protein [Post-translational modification, protein turnover,and chaperones]
- PA0459: chaperone protein ClpB [Post-translational modification, protein turnover,and chaperones]
- PA0484: hypothetical protein [Amino acid transport and metabolism]
- PA0586: hypothetical protein [Function unknown]
- PA0587: hypothetical protein [Function unknown]
- PA0588: hypothetical protein [Signal transduction mechanisms]
- PA0677: HxcW pseudopilin [Intracellular trafficking, secretion, and vesicular transport]
- PA0776: hypothetical protein
- putA (PA0782): bifunctional proline dehydrogenase/pyrroline-5-carboxylate dehydrogenase [Energy production and conversion]
- putP (PA0783): sodium/proline symporter PutP [Amino acid transport and metabolism]
- PA0788: hypothetical protein [Cell wall/membrane/envelope biogenesis]
- pmtA (PA0798): phospholipid methyltransferase [Secondary metabolites biosynthesis, transport, and catabolism]
- PA1041: hypothetical protein [Cell wall/membrane/envelope biogenesis]
- PA1166: hypothetical protein [Secondary metabolites biosynthesis, transport, and catabolism]
- napC (PA1172): cytochrome C protein NapC [Energy production and conversion]
- napB (PA1173): cytochrome C protein NapB [Energy production and conversion]
- napA (PA1174): nitrate reductase catalytic subunit [Energy production and conversion]
- napD (PA1175): nitrate reductase biosynthesis protein NapD [Inorganic ion transport and metabolism]
- napF (PA1176): ferredoxin protein NapF [Energy production and conversion]
- napE (PA1177): nitrate reductase protein NapE [Energy production and conversion]
- PA1190: hypothetical protein [Function unknown]
- PA1280: hypothetical protein [Carbohydrate transport and metabolism]
- pprB (PA4296): two-component response regulator PprB [Transcription]
- PA1327: protease [Nucleotide transport and metabolism]
- PA1354: hypothetical protein [Function unknown]
- PA1650: transporter [Function unknown]
- PA1733: hypothetical protein [Post-translational modification, protein turnover,and chaperones]
- PA1745: hypothetical protein
- PA1837a: hypothetical protein [Function unknown]
- PA1860: hypothetical protein [Coenzyme transport and metabolism]
- PA1880: oxidoreductase [Energy production and conversion]
- PA1881: oxidoreductase [Energy production and conversion]
- PA1887: hypothetical protein
- PA1888: hypothetical protein [Function unknown]
- PA1930: chemotaxis transducer [Cell motility]
- PA1951: hypothetical protein [Cell wall/membrane/envelope biogenesis]
- PA2024: ring-cleaving dioxygenase [Amino acid transport and metabolism]
- PA2072: hypothetical protein [Signal transduction mechanisms]
- PA2107: hypothetical protein
- PA2118a: hypothetical protein [Carbohydrate transport and metabolism]
- PA2142a: hypothetical protein
- PA2174: hypothetical protein
- PA2360: hypothetical protein [Function unknown]
- PA2361: hypothetical protein [Function unknown]
- PA2362: hypothetical protein [Function unknown]
- PA2363: hypothetical protein [Function unknown]
- PA2364: hypothetical protein
- PA2365: hypothetical protein [Function unknown]
- PA2366: uricase [Function unknown]
- PA2367: hypothetical protein [Function unknown]
- PA2368: hypothetical protein [Function unknown]
- PA2369: hypothetical protein [Function unknown]
- PA2370: hypothetical protein [Function unknown]
- PA2371: ClpA/B-type protease [Post-translational modification, protein turnover,and chaperones]
- PA2373: hypothetical protein [Function unknown]
- PA2504: hypothetical protein [Function unknown]
- PA2571: two-component sensor [Signal transduction mechanisms]
- PA2572: two-component response regulator [Transcription]
- PA2573: chemotaxis transducer [Signal transduction mechanisms]
- PA2746: hypothetical protein
- PA2755a: hypothetical protein [Amino acid transport and metabolism]
- PA2771: hypothetical protein [Signal transduction mechanisms]
- PA2937: hypothetical protein
- PA2939: aminopeptidase [Function unknown]
- snr1 (PA3032): cytochrome C Snr1 [Energy production and conversion]
- PA3250: hypothetical protein [Inorganic ion transport and metabolism]
- PA3311: signaling protein [Signal transduction mechanisms]
- PA3415: branched-chain alpha-keto acid dehydrogenase subunit E2 [Energy production and conversion]
- PA3416: pyruvate dehydrogenase E1 component subunit beta [Energy production and conversion]
- PA3417: pyruvate dehydrogenase E1 component subunit alpha [Energy production and conversion]
- ldh (PA3418): leucine dehydrogenase [Amino acid transport and metabolism]
- PA3430: aldolase [Carbohydrate transport and metabolism]
- PA3451: hypothetical protein
- mmsB (PA3569): 3-hydroxyisobutyrate dehydrogenase [Lipid transport and metabolism]
- PA3688: hypothetical protein [Function unknown]
- PA3723: FMN oxidoreductase [Energy production and conversion]
- PA3923: hypothetical protein [Cell wall/membrane/envelope biogenesis]
- PA3957: short-chain dehydrogenase [Lipid transport and metabolism]
- PA4112: sensor/response regulator hybrid protein [Signal transduction mechanisms]
- PA4294: hypothetical protein [Intracellular trafficking, secretion, and vesicular transport]
- rcpA (PA4304): type II/III secretion system protein [Intracellular trafficking, secretion, and vesicular transport]
- flp (PA4306): type IVb pilin Flp [Intracellular trafficking, secretion, and vesicular transport]
- PA4362: hypothetical protein [Function unknown]
- PA4573: hypothetical protein [Function unknown]
- PA4607: hypothetical protein [Function unknown]
- PA4648: hypothetical protein [Function unknown]
- PA4702: hypothetical protein [Function unknown]
- PA4703: hypothetical protein [Transcription]
- PA4781: cyclic di-GMP phosphodiesterase [Signal transduction mechanisms]
- PA4915: chemotaxis transducer [Cell motility]
- PA4925: hypothetical protein [Cell wall/membrane/envelope biogenesis]
- PA4929: hypothetical protein [Signal transduction mechanisms]
- phaC2 (PA5058): poly(3-hydroxyalkanoic acid) synthase [Lipid transport and metabolism]
- PA5059: transcriptional regulator [Transcription]
- gcvP1 (PA5213): glycine dehydrogenase [Amino acid transport and metabolism]
- PA5359: hypothetical protein [Function unknown]
- PA5460: hypothetical protein [Function unknown]

iModulon: RpoS-2 iModulon
Regulator: RpoS or MmsR
Function: General stress response
Category: Stress Response
Overlap with the known regulon: precision 10%, recall 58%
